# ribosome

Organism: Nakaseomyces glabratus CBS 138
Source: Gene Ontology annotations
Aspect: cellular component
Evidence codes: IEA electronic annotation

An intracellular organelle, about 200 A in diameter, consisting of RNA and protein. It is the site of protein biosynthesis resulting from translation of messenger RNA (mRNA). It consists of two subunits, one large and one small, each containing only protein and RNA. Both the ribosome and its subunits are characterized by their sedimentation coefficients, expressed in Svedberg units (symbol: S). Hence, the prokaryotic ribosome (70S) comprises a large (50S) subunit and a small (30S) subunit, while the eukaryotic ribosome (80S) comprises a large (60S) subunit and a small (40S) subunit. Two sites on the ribosomal large subunit are involved in translation, namely the aminoacyl site (A site) and peptidyl site (P site). Ribosomes from prokaryotes, eukaryotes, mitochondria, and chloroplasts have characteristically distinct ribosomal proteins.

Genes annotated directly: located in, IEA (104):
- CAGL0K02717g
- RPS11B
- CAGL0A03388g
- CAGL0M00814g
- RPL16A
- CAGL0L08118g
- CAGL0F04411g
- CAGL0L04510g
- CAGL0L04840g
- CAGL0L04224g
- CAGL0M02849g
- CAGL0G07953g
- CAGL0H04565g
- CAGL0G07227g
- CAGL0F02937g
- CAGL0J03234g
- CAGL0K12826g
- CAGL0L11462g
- CAGL0M08338g
- CAGL0H05643g
- CAGL0J00737g
- CAGL0D05214g
- CAGL0L06886g
- CAGL0B02167g
- CAGL0I00792g
- CAGL0K00671g
- CAGL0L04070g
- CAGL0J03498g
- CAGL0K06149g
- CAGL0M02497g
- CAGL0B01203g
- RPS12 (40S ribosomal protein eS12)
- CAGL0G03575g
- CAGL0K04587g
- CAGL0M03861g
- CAGL0M10329g
- CAGL0G02475g
- CAGL0J02838g
- CAGL0M08118g
- CAGL0M09603g
- CAGL0L08110g
- CAGL0A04521g
- CAGL0M06303g
- CAGL0K08382g
- CAGL0G06490g
- CAGL0E02013g
- CAGL0A00979g
- CAGL0M10241g
- CAGL0J05258g
- CAGL0D00616g
- RPL28 (60S ribosomal protein uL15)
- RML2 (mitochondrial 54S ribosomal protein uL2m)
- RPL9A (60S ribosomal protein uL6)
- CAGL0L03542g
- CAGL0K06567g
- CAGL0C01435g
- CAGL0B04257g
- CAGL0J11330g
- CAGL0I08481g
- CAGL0K11044g
- MNP1 (mitochondrial 54S ribosomal protein bL12m)
- CAGL0J11198g
- CAGL0F07073g
- CAGL0M03883g
- CAGL0K03135g
- CAGL0J05478g
- CAGL0G07205g
- CAGL0J09086g
- CAGL0F01045g
- CAGL0K06061g
- CAGL0E01991g
- CAGL0H08734g
- CAGL0I01804g
- CAGL0G05940g
- CAGL0M01100g
- CAGL0D05412g
- CAGL0G09713g
- CAGL0L08114g
- CAGL0K02123g
- CAGL0L00451g
- CAGL0M06523g
- CAGL0M02695g
- CAGL0G05027g
- CAGL0F01683g
- RPL9B
- CAGL0B01793g
- CAGL0L08734g
- CAGL0K07414g
- CAGL0J02354g
- CAGL0H03883g
- CAGL0K12056g
- CAGL0G01826g
- CAGL0M12408g
- CAGL0A03278g
- CAGL0F09031g
- CAGL0H04521g
- CAGL0F02695g
- CAGL0G02079g
- CAGL0G08173g
- CAGL0L06732g
- CAGL0D00858g
- CAGL0G07931g
- CAGL0L10824g
- CAGL0K10906g

Further genes annotated to more specific terms (16):
- CAGL0B01815g
- CAGL0G01078g
- CAGL0G06776g
- CAGL0H00462g
- CAGL0H05511g
- CAGL0H08976g
- CAGL0I01826g
- CAGL0I02706g
- CAGL0I03036g
- CAGL0J11220g
- CAGL0K09768g
- CAGL0M06501g
- LSU
- MRPL4 (mitochondrial 54S ribosomal protein uL29m)
- SSU
- VAR1

Identifier: GO:0005840
Parent terms: is a intracellular membraneless organelle
Child terms with annotated genes: organellar ribosome (4); cytosolic ribosome (1); ribosomal subunit (28)
